# Tucatinib

Organism: Homo sapiens
Source: Probes & Drugs

Targets (8):
- RIPK3 (receptor interacting serine/threonine kinase 3): biochemical pActivity 5.97
- ERBB4 (erb-b2 receptor tyrosine kinase 4): inhibitor; biochemical pActivity 6.51
- ERBB3 (erb-b2 receptor tyrosine kinase 3): inhibitor
- EGFR (epidermal growth factor receptor): inhibitor; biochemical pActivity 6.35
- MYH14 (myosin heavy chain 14): biochemical pActivity 6.73
- FECH (ferrochelatase): biochemical pActivity 5.41
- NQO2 (N-ribosyldihydronicotinamide:quinone dehydrogenase 2): biochemical pActivity 5.61
- ERBB2 (erb-b2 receptor tyrosine kinase 2): inhibitor; biochemical pActivity 8.16; cellular pActivity 8.15; drug target
